Factor: SP140 (SP140 nuclear body protein) (part 1 of 6)
Species: Homo sapiens
Database: GTRD 20.06
Method: at least one ChIP-seq meta-cluster of the factor in the promoter, -1000 to +100 bp from the transcription start site

Bound genes (14130):
RPL3, ENSG00000204429, AC018730.1, TAGLN3, ZFP3-DT, ENSG00000234534, FZD6, KLF17, UBE2D4, RPS11P5, ETFDH, SNORA50C, PRKACA, DPF3, KIF11, SFI1, CHST3, AP003071.4, KCNMB3, ENSG00000264431, ENSG00000242759, WIZ, RPS11P7, LINC01823, CACNG8,
SYT4, PFKL, MINK1, ENSG00000234008, DEF8, IGFBPL1, ENSG00000225193, UTP18, ETV2, IFT74, ENSG00000251345, AL021707.1, HARS1, NQO1, ENSG00000262633, SPRING1P3, LINC01551, MRTFA, AC106739.1, RTTN, ENSG00000256591, HIVEP1, ENSG00000227054, THOC7, MTND2P7,
ZNF667, ENSG00000279981, ASH1L, SLC22A11, THBS2, UCHL1, AC002347.2, PGAM1P11, MYO5B, SHF, ENSG00000280530, HMG20B, H2AZ1, LLGL2, ENSG00000254812, LOC100133225, AL133346.1, TUBB8P3, HBZP1, SCAF1, MIR3127, FBXO24, ENSG00000133961, TKFC, ENSG00000259493,
THAP9-AS1, ENSG00000237653, NECTIN2, TTC14-DT, TBX3-AS1, ADRA1A, SEPTIN8, ZNF664, CLK4, AC005096.1, AL392172.1, PRF1, COPA, ENSG00000226886, PSMF1, ACER1, SF3B3, SLC14A1, ENSG00000255369, AC106789.1, SKIC8, MED12, MAP1A, DLX6, HAS1,
MIR6730, TERB2, EFHC1, TUBD1, TACC2, ENSG00000251569, PSMC2, BICD1, ENSG00000255533, SEC61G-DT, RLIMP3, KIR3DX1, TMEFF1, SH2D7, SGF29, AK5, GABRB3, HAO2-IT1, BLNK, TG, ENSG00000262481, SIX1, ENSG00000272617, APBB2, DHRS7C,
ZBTB40, ENSG00000258605, NFIA, HCN1, SMC1A, DPH6-DT, HSD17B4, PYDC1, PLCB2, AL161756.1, ENSG00000228998, ENSG00000245059, ARHGAP42, ENSG00000278872, NFE2L1, ENSG00000264655, NBEAL1, SLC25A52, RN7SKP148, TMEM161A, GPRC5A, KIAA1143, ATP6V0A2, NTSR1, SLCO4A1,
RAB30, CABIN1, SDR42E1, KRT20, ENSG00000213713, RRP8, ENSG00000250938, CREBBP, ENSG00000229207, FER1L5, LUZP2, DPP7, KCNG2, ENSG00000279237, MYLK2, CD63, GCOM1, REXO5, CLSTN1, ACTN4P1, ENSG00000249266, ENSG00000266013, Z98884.1, ENSG00000269243, COPRS,
EEF2, AL445471.2, AC007922.3, GAK, MASP1, PLCD4, AP000355.1, ORC1, UEVLD, NDUFS7, LDLRAD1, FXYD6, RLN3, TMCC3, ENSG00000237436, ZBTB7B, LINC02111, CNTN5, TBC1D25, ETFBKMT, GPR143, ENSG00000278982, LINC00852, WASHC3, AC147067.1,
ZNF579, GTF2A1-AS1, RAE1, ENSG00000235102, RIPOR3, HPGD, CMTR2, ZSCAN30, ENSG00000213126, TSPAN9, CEACAM18, PCDH17, LINC00856, EFR3A, ZNF394, AC084024.3, ENSG00000243501, ENSG00000235763, CHRNA10, TMEM254, ZNF318, AGAP1-IT1, AP005202.1, FTSJ1, AC009229.2,
MIR6759, CD109, NR3C1P1, TLE1, DAB1, LINC01586, Z94721.1, LOC105375556, RPRD1B, EMG1, DGKZ, TMEM45B, BMP4, COMMD1, RRP12, LOC100506274, ENSG00000219926, LMAN1L, FAM187A, ENSG00000230091, LINC01852, RHOBTB1, RNF41, ENSG00000230323, DDX19A-DT,
ALKBH3, SPATA1, P4HTM, ENSG00000179141, CHD5, CASC3, LOC105370645, DPY19L2P5, GNAI2, DFFA, TRAM2, ORC5, SMURF1, ABCB4, ENSG00000232736, ENSG00000250692, SLC2A1-DT, DIRAS2, MYBL1, TNK2, OTOP1P1, H2BC8, CHD2, MAP1S, SNORD25,
ENDOV, ENSG00000258611, NDUFAF1, KCTD2, BARX1-DT, DAO, PHAF1, LOC124900609, RNU6-126P, PRMT8, ENSG00000225401, CCKAR, ENSG00000214900, KDM6B, CR559946.2, ENSG00000270927, EMC2, LOC124904434, EFCAB7, LOC105377603, TCEA2, PARVB, MTND5P34, ZNF548, RHOBTB2,
AP000821.1, ENSG00000265136, RPTOR, MIA2-AS1, ENSG00000250971, BLMH, AC090360.1, ENSG00000265469, GPNMB, XNDC1N, DYNLT5, RPS4XP16, MYL6, CCDC181, AC026471.5, PLCXD2, ENSG00000232727, MTNAP1, LINC01638, ERP44, AC008808.2, AL139393.2, OR5C1, ENSG00000245385, TMEM217,
ENSG00000280186, PGM2, VPS45, COX6B2, KCTD14, PAMR1, UBXN8, ENSG00000229782, LINC02124, METAP1D, ZDHHC2, GGCX, MDS2, TGM5, LPP, EXOC3L1, KIAA0232, ZP3, ZNF181, MIR1343, FBXL12, TUT1, GALE, AL022323.4, ENSG00000267986,
PCBP2, LGALS3, AC135388.1, AC064801.1, CCN4, MTHFS, ENSG00000274322, NMS, BPIFB9P, DIRAS3, ABCG2, ENSG00000280916, KDM4D, SULT4A1, RAB8B, TASOR2, POLD1, KRT4, FANCA, LOC105372480, BCL2, AL137779.1, YPEL3-DT, ZNF268, LOC124902629,
Z97200.1, MARCHF1, TRAV3, RCN1, ADISSP, AC018521.4, UBE2N, AC138207.4, BTBD8, PHACTR3, DHTKD1, NSG2, ENSG00000276494, AC106886.3, INPP1, AFG1L, SEC61B, ENSG00000258805, ATG4A, CDC123, ENSG00000248138, ALAD, AC011461.1, AC011456.1, ST13P4,
COL9A2, RAB4A-AS1, MIGA2, TRIR, KBTBD7, STAT2, PDGFB, RASSF4, COPG2, ENSG00000230952, MTCL1, MED8, DMKN, ZBED3-AS1, NEFM, TBX2, ABHD10, USP12, SLC22A8, ENSG00000226862, TRMT10A, SF3B5, MRPL21, ENSG00000255292, ZNF470,
COPG1, PAG1, ENSG00000242387, IFNL1, MAGEB6B, TSLIG2, LOC124900320, CTTNBP2NL, ARFIP2, ENSG00000248521, TOMM40, NAA60, LINC01777, AC027449.1, UBA1, SPINK2, TTL, CHKA, AC025280.2, ENSG00000259843, THAP4, MARVELD2, ALG13, PRDX6, DNAJC30,
SOX9-AS1, ACBD4, DZIP1, ENSG00000223897, PPM1H, LINC03014, RYR2, PSD3, TRAF4, ENSG00000180610, AACS, ZNF207, ENSG00000217653, MIR4457, CYB5R5, ELAVL2, ZNF473, MTFR2, FAM168B, XAF1, NCBP2AS2, LINC01569, ETFRF1, ATOSA, MAST1,
PRPF19, AC079070.1, STOML1, EIF1AD, ATG2A, OOEP, VPS13B-DT, CLN3, THAP3, CTHRC1, SRPK2, ZCCHC14, ITGAV, ENSG00000260443, ENSG00000271741, UBALD1, AL158055.1, CCDC190, ACTG1P19, RPS27A, HOXB8, ENSG00000276189, KLHL36, HADHA, ENSG00000235997,
IL6R, SEC61A2, ENSG00000234085, LINC00841, ENSG00000233304, POLR3F, LIMA1, SETBP1, ENSG00000259060, SMIM43, VILL, SRRM2, PRDX5P1, TMEM265, CEACAM7, JARID2, PDGFD, MAPK8IP3-AS1, AC061709.2, BRD7P5, SAXO3, ENSG00000230866, PXN-AS1, STYX, ENSG00000229862,
VCF2, MAPKAPK3, GOLGA1, MTUS1, LINC02043, ZNF649-AS1, IGLV11-55, PKM, LINC01201, MITD1, LGALS7B, SUSD6, ENSG00000255257, COL13A1, ENSG00000236583, CTSD, AC106875.2, EIF5A, ENSG00000227644, LOC339298, ENSG00000279446, ENSG00000228393, CNEP1R1, CD9, LOC124903750,
IQCE, SLC25A18P1, ENSG00000225496, TPCN1, ENSG00000223799, KBTBD12, NKX6-2, MVK, AL158147.1, ENSG00000224680, TIFAB-AS1, AL139035.1, ARPIN, LENEP, PCNX3, AR, ENSG00000236908, CREB3L2, TCF25, ENSG00000267063, MPLKIP, CDKN2AIP, ENSG00000235438, LINC00426, QARS1,
ENSG00000184220, ENSG00000279488, UQCRC1, LIPA, FRA10AC1, CD27, RNA5SP122, HIGD2A, AC025262.1, NDUFB3, NMT2, LRWD1, SLC43A3, ANKDD1B, AL049870.3, MIR4429, ENSG00000224032, PMPCA, NOL12, ENSG00000213536, RYR1, TMEM219, R3HDM2, RN7SL513P, HECTD2,
TMX2, OSGEP, LNX1-AS2, ZNF354B, PSIP1, PPFIA3, SRSF3, GRHL3, PNPLA6, LINC01266, FAHD1, RIN3, B4GALNT3, ENSG00000268279, FGF8, TRIM9, PI4KA, RHBDD1, AC127029.2, DNAJB13, ARPIN-AP3S2, SNHG17, TDP2, KLF4P1, ZEB1,
CELSR2, IFT46, SMAD7, ENSG00000279484, HMG20A, ENSG00000255703, NEUROD2, PAX2, LOC124907760, ENSG00000237945, METTL21AP1, RCC1, PTPMT1, INPP5J, ENSG00000279259, CELF2, COMTD1, AC112484.1, MDN1, ZNF560, ATP6V0E1, SH3PXD2A-AS1, BBS7, TMCC1, AC004817.2,
TSNAX-DT, ACYP1, MDM4, ENSG00000271086, ENSG00000214018, ZNF32, SGMS2, RUSC2, ENSG00000188002, EARS2, EMC4, SEC16A, ZNF516, TEX26-AS1, TOP2A, HIP1, LINC00391, NKD2, ERBB3, NPPA-AS1, HIF1A-AS3, ZNF222, SRP68, GPR19, PSMD2,
ERMAP, GSTO1, ENSG00000226133, ZNF35, SMARCE1, ODR4, KAZALD1, MIXL1, CCDC28B, APLF, MTSS1, ENSG00000215838, TBC1D10C, AC023078.1, PIP5K1A, MIR5589, KIFC2, BCL2L12P1, ENSG00000268157, PRKAA2, HDDC3, TDRKH, ATP12A, LINC01115, ZNF512B,
ENSG00000262099, HEPACAM, TMEM214, ZNF385A, RN7SL443P, NKAPL, MRPL50, H1-8, ENSG00000232857, LRRC4, KCNK10, ABHD1, SLC43A1, AC105393.2, DENND1C, RNF145, ENSG00000232605, PHKG2, RAB36, AL451007.2, ENSG00000222438, USB1, GPR68, ENSG00000230035, HSPA4L,
ENSG00000217027, NLRP5, RPL10A, AC103563.2, LRCH2, ENSG00000280196, NFIX, LOC101929488, WNT10B, CRB3, ENSG00000226432, ENSG00000261239, AVIL, TMEM25, BRPF1, ABTB2, RPL36P7, LINC02142, TBX5, ENSG00000271222, PACC1, SLC9A1, ARL8A, MT2A, ENSG00000235748,
SLC25A21, LCE1D, DANCR, ELMOD3, NRDE2, FAM171B, PABPN1, GNS, ZNF500, ENSG00000230564, UBIAD1, RHPN1-AS1, RAD21, H3C9P, SIT1, PHOX2A, TAOK1, SMYD5, ENSG00000281938, LOC124901619, TRIM6, AGL, ENSG00000235665, CD160, RAB3C,
ENSG00000214200, TMC4, BUD13, AFAP1L2, PPP1R14A, ENSG00000237249, GIPC1, ENSG00000266009, LOC100133252, ZNF438, BRINP3-DT, PDYN, ZNF76, ENSG00000275361, PLAGL2, ENSG00000266236, LINC02213, FLVCR2-AS1, LRRN1, LOC124900555, AC005609.2, VIM2P, TMPRSS4, C14orf93, ANKRD18B,
ENSG00000266994, USP8, LOC100996437, PPM1D, AL513218.1, PTGER1, VRK3, GALNT2, CILK1, CD177, MIR5087, LINC01502, UQCR10, AC068987.1, PYM1, MPRIP, AC011815.2, ZNF678, LGALS8, GPR137C, C3orf85, DIRC3, ZFAT, BAZ2B, ENSG00000278045,
WARS1, GOLGA7B, CPAP, RFKP6, ANKMY2, GRAMD1B, ACOT12, TCERG1, WNT8A, EIF4A3, COMMD3-BMI1, TSPAN15, AMER3, SLC35F4, MOXD2P, AC007405.3, TRMO, MEGF8, RNPEPL1, RPS8P4, ENSG00000231167, TBPL1, AL121901.1, NEK3, ATG4B,
PPDPFL, ENSG00000231170, TSC2, CPEB3, ENSG00000279703, SSPN, AC020658.5, LRIT1, SUPT3H, PRIMPOL, PIAS1, SLC6A17-AS1, OLIG2, FTO, CD109-AS1, PPIAP56, ANGPTL7, GNL2, SOS1, PHACTR2, ACTMAP, HELZ2, ATG10, URAD, PLEKHG3,
ENSG00000224128, FASTKD5, KRT18P15, URB1, LINC01016, PLAC9P1, SRSF5, ADAMTS1, NUAK2, ZNF232-AS1, ENSG00000260992, CHRM1-AS1, ENSG00000226465, TTC33, AC022144.1, MPND, BARHL1, RPAP2, TMEM51-AS2, SIL1, TP73, ABCB6, MAP7D2, B9D1, FBXL15,
ATXN7L3, MRPL57P7, MLXIPL, ENSG00000258633, ENSG00000223617, TLCD2, VPREB1, SUV39H2, GRK3, SCAMP5, PIGO, DPH3, FSTL5, FGF1, ZC3H10, KLK11, BARX1, POLR3K, PGAP2, ADAMTSL1, PHTF1, ENSG00000215448, CFAP251, PDE4A, AL020997.2,
PUS10, ZNF517, AL359649.1, KLF13, LINC03041, ANO7, HPX, INHBE, ABCC13, MT1IP, LOC107985101, OR51A9P, AC009159.1, ENSG00000253966, SP7, LINC01833, RGS8, FJX1, GASK1B-AS1, RPS13P8, RCN3, DYNLRB2, GPRIN2, ENSG00000236596, ENSG00000231715,
ENSG00000211674, ZNF614, ENSG00000250644, SFXN2, CDH26, KCNQ2, MIR6835, TRDMT1, KYAT3, ENSG00000272931, ALDH3B2, ARHGEF10, ENSG00000274693, NAGPA, PNOC, NHLRC2, ZNF582-DT, TMC8, ELOVL4, IL6, STK32A, ENSG00000251215, LOC124900824, TRAF3IP3, PI4K2A,
ZNF771, PTBP1, CLPB, COX6A2, GMFG, ENSG00000226045, LPIN1, HKDC1, NSUN4, GPR180, ARFRP1, ENSG00000223646, INAVA, SUPT6H, AC093249.2, PLD2, NEK9, ENSG00000237716, ST3GAL4, DPEP1, TRPA1, CNTNAP5, STK4, ZFAND1, RPS8,
SMTN, SEZ6L, PANX3, SLC9A5, LINC03082, CRIP1P1, LRRC23, TBK1, PCNPP2, FADS6, ITFG2-AS1, ENSG00000218027, LINC00632, SLC33A1, AC022364.1, ENSG00000229694, FRG1FP, SON, SMAD9, FAM117B, ENSG00000279859, IGLC4, BMP8B, ENSG00000230477, RIMS1,
UBASH3A, SNORD89, ENSG00000276067, SLC12A9, ISL1, ENSG00000257052, ZNF302, ENSG00000270475, FN3KRP, RNA5SP478, GPR146, SLAIN1, AIFM2, ITPRIP, TNFRSF10C, AL731577.2, FAU, BMAL1, CPLANE1, AC073133.2, ENSG00000241810, AC097358.2, ATF1, ENSG00000271251, C17orf58,
HOXC9, LINC02958, MAPKAPK5, LAMB3, ENSG00000258675, ENSG00000258999, FARP2, SNORD2, ENSG00000255254, SCLT1, INTS7, FBXL3, RNA5SP531, CIT, SH3KBP1, ENSG00000234683, PCSK1, PHLDB1, DDX52, ENSG00000233098, VPS35, GCLM, INTS12, ENSG00000260498, MIR3613,
COQ10B, DTX1, ENSG00000228518, COMP, LOC105370024, APOH, AL132642.1, PREP-AS1, VAMP8, TBC1D2B, NAIF1, TAF13, ENSG00000234261, LINC01082, HSD17B3, TMCC1-DT, THBS4, ZNF773, TNS2, KCNAB1, CRYM, CRTC3-AS1, RAPGEF2, CIMAP3, ZMYM4,
ENSG00000251535, RIPK1, TMOD1, GLYCTK, H2AC25, ANKRD30B, NPHS1, GLMP, ENSG00000255121, CEP135, IGFBP3, KCNN3, ENSG00000241572, ANKRD45, BCKDHB, DOCK2, ACSL6, ZCWPW2, LOC124903031, SLC16A6, PHGR1, WDR48, DMRT2, LDHC, AXIN2,
SHLD3, CNOT12, ENSG00000264324, MRPS23, ENSG00000231588, MTHFR, EHD3, TFPI2, DEK, KIF1C, ODF2-AS1, UBC, TRIM54, ENO3, AQP4, PORCN, ZNF142, RN7SL480P, MORC2-AS1, RNGTT, ENSG00000250727, ENSG00000220483, RPS7, GPAM, AL359258.2,
INHBA, C10orf53, DDC, MIA2, DPP10, LOC105274304, INSC, ACTG1P21, C14orf39, KLRG1, FAM222B, KLHDC4, ENSG00000164053, JTBP1, CCN2, ACTR6, PPP1R12A, KIF13A, SLC5A2, SRSF12, SNORD42B, TRABD2B, TEX36-AS1, DERA, TIPE3,
MIR365BHG, SLC9A2, GRPEL2, TSGA10, RRAGC-DT, RPS2P17, TOMM7, FTMT, CIDEC, KRTAP13-5P, AC233702.9, PIN1-DT, URB2, ENSG00000226863, ENSG00000259066, ENSG00000253695, FAF1, ENSG00000231395, LIMK1, CKMT2-AS1, NUDT4, AL121760.1, IGLJ4, HAPLN1, LDLRAD4-AS1,
ENSG00000253688, ALDH6A1, SDC2, AK9, GSTM5, ENSG00000256134, ENSG00000249412, GMCL2, TBC1D31, TMEM190, STARD4-AS1, EIF4EBP3, PKN1, TBC1D19, KBTBD4, EIF1, SYT3, CTNND2, TRBJ2-5, PDE1C, RN7SL202P, TDRD15, TCF7L2, ENSG00000245281, EXOG,
MIER1, RUNX1T1, ENSG00000257564, CTC1, ZNF644, PPP1R3B-AS1, ENSG00000235554, SCAP, APCDD1L, IZUMO2, ENSG00000226570, CALN1, ASAH1, ADAD1, BMS1P4-AGAP5, IGHD6-6, AP000936.1, SLC6A13, RPL23AP12, AP002433.1, ZNF793, WTAP, PI16, CACNA1S, SHMT2,
TCEA1, PMP22, FBXO2, AP001437.1, TMBIM6, MAP4K3, ERBB2, ENSG00000272381, TRAF1, IGKC, GOT1L1, PTGES2, ENSG00000280152, CDC20P1, SH2D3A, FETUB, DZIP3, ACOX2, LOC391741, RNF13, PPA2, MB, RUSF1-DT, ENSG00000260678, BCR,
GPN1, AC009041.4, DHX9, AC006449.6, FAM204A, ENSG00000258694, ENSG00000241946, CLDN11, ABL2, LINC01101, BHLHE41, BATF3, NUDT11, ABCA1, RNU6-110P, GLIS3-AS1, ENSG00000202099, S100A13, ENSG00000223920, ETV3, GUCA1A, SLC25A19, TMOD3, AC110048.2, PPME1,
ACAD8, TRIM6-TRIM34, AARD, ENSG00000159239, SERPINB9, ZMYM1, DCST1-AS1, H4C5, CERKL, ENSG00000225126, ENSG00000260774, MTDH, BCAS1, CHEK1, LRRC57, CD300LD, ZC3H13, DNAJA1, MAP2K2, PACRG-AS2, ENSG00000237212, YAE1-DT, TGFBI, NOB1, BHLHE40,
VIL1, ENSG00000260103, ENSG00000251461, GPAT4, INPP5F, RPL9, ENSG00000254067, ARHGAP29, GABRG3, PDE9A, TFDP2, PLAT, SNX29, GABARAP, PEBP4-AS1, IL27, ITGB1, ARL2BPP10, GOLGA7B-DT, VAMP1, ARHGAP23, SNX13, CALHM6, AC131274.1, AC087273.1,
ENSG00000236818, SNAP25, TRPC4AP, IGLV3-16, KRTAP5-9, CALCOCO2, ENSG00000266899, ACP2, DNM2, SLC38A1, CCNYL6, FXYD6-AS1, EVI5L, AC083864.1, AL137027.1, CENPP, CCNH, USP2, CSTP2, SMARCA2, ENSG00000271335, RACGAP1, ARHGAP17, LINC02746, SCYL2,
KBTBD2, CKS1B, PLPPR5, CYP2AB1P, FAM229B, AC025283.2, DTX3L, ENSG00000151327, ENSG00000231655, PMS2P4, RBM34, TNIP1, CRISPLD2, MICALL1, MRPL1, ENSG00000263013, NUBP1, AC020917.3, FOXP2, PTP4A2, ENSG00000236005, ENSG00000260870, SLC35F6, PTPRH, AL133255.1,
CEP295, RN7SL756P, DHDDS, ENSG00000280607, AC100803.3, SNORD101, GPATCH8, ENSG00000236677, SPTSSB, ZNF410, RNU1-132P, ZBTB8B, ZC3H12C, FAM91A1, KIAA0040, CCDC51, SPPL2A, NDRG4, STK11, NSUN7, ENSG00000231513, DMAP1, DDX53, RARRES2P6, TULP1,
OR6B2, THEM5, AL590787.1, GCN1, MIR4277, CERS6, ZDHHC20, SLC19A1, PANX1, TAF7L, ENSG00000256803, AL137026.1, POLR3DP1, TBC1D9B, LRRC8C, ENSG00000262660, ENSG00000254670, CHRNB2, ZBTB4, GRAMD2B, BTBD7, FGFR3P6, LOC107986237, PARP16, FBXL9P,
WDR36, SNORA80A, AGAP2, LRRC37A7P, LINC00552, ENSG00000196295, KRT18P35, C6orf89, TNKS2-DT, HOXC10, TACC1, ACP6, IGLV2-23, DEPDC5, DNAJC24, TIPARP, KCNQ1-AS1, ACSL5, H3C7, SFT2D1, TPRN, DLGAP4, FGD4, ENSG00000224769, ABHD14A-ACY1,
ENSG00000279029, GLB1L2, MAPK9-DT, ENSG00000246575, FAM227A, DKK1, ENSG00000274293, AC008060.2, TBC1D4, SAMM50, PSMD14, CC2D1B, NPR2, CHRNA1, KSR1, DIAPH1, ENSG00000234091, MIR99AHG, TAMALIN, MIR3153, MED24, SOS2, ENSG00000228132, ATP10D, MORC2,
DNAJC17, LILRB4, LTBR, S1PR4, AL162724.1, SLF1, RNA5SP468, LINC00881, ZNF793-AS1, PXT1, RPL8P4, TMPRSS12, OPLAH, RIPOR1, TXNL1, CEP250, TULP3, LOC100421093, MIR3943, CYBA, ENSG00000215199, GTF3A, SPIN4, ENSG00000266844, SNORA70C,
GCAT, ENSG00000280571, ENSG00000234383, ENSG00000272282, ENSG00000266989, GAREM2, TMEM272, ENSG00000270393, JAKMIP2, LILRP2, ENSG00000253234, GPATCH2L, SEMA3B, TAF6L, DGCR10, ZDHHC17, AC005863.1, NKAIN2, WIPI2, TYROBP, SAFB, GPATCH2, ETV4, AP001429.1, LRP4-AS1,
SLC24A5, PAK1, VWCE, SIRAL2, AC010618.2, NNMT, RCHY1, ENSG00000230142, LRRC25, FOXN4, ENSG00000225673, FGF12, ZBTB45, SEZ6, PPP2R1B, TUT7, GALNT7, XKR4-AS1, PAFAH2, ENSG00000250771, PRDX3, ENSG00000281641, IL38, RIMKLB, SPEN,
TEKT3, TIMCC, AC137834.2, ZNF582, FBN3, ENSG00000277108, CMTM2, ABCA7, ENSG00000259130, PLOD1, SPATA13, UGGT2, AF067845.1, PNLIPRP1, KIF2A, ESR2, CFAP45, ARMC2, MAGI2, TNRC18, GPRC5B, IGLVI-68, FENDRR, MIR6821, DBX1,
TRIM52, ENSG00000227397, ENSG00000239392, AC005387.2, CCDC91, CSRP1, ENSG00000238286, SDHAP3, COL22A1, ENSG00000200131, SNUPN, RPUSD4, KCNS3, SSR4P1, ACADS, AC123912.4, EEIG2, AC008667.3, KIF23-AS1, SSBL5P, F2RL3, UBE3C, TMTC3, LINC02583, AK4,
PRSS3, ENSG00000223559, ABT1, LINC02028, NSUN6, ZNF395, CHORDC1, AL158152.2, MXI1, AC008572.1, CEP126, AD000671.3, ENSG00000272346, NABP2, ATP1A1, MCF2L2, IGFN1, AC063926.1, ZNF304, GLB1L, MRPS14, ENSG00000268364, PRMT2IP, LRBA, ENSG00000256450,
ADRA1D, ANKRD26P4, AC012506.1, SPMIP6, MYO9A, CLCN2, AC016957.2, OPN1LW, NDUFS5, AP001094.2, C1orf87, ANTXR2, KRT18P37, RASGEF1C, ENSG00000273084, PRKAG1, ATAD3B, FAM87A, PRCC, MIR4731, KRT8P12, SLC30A6-DT, ENSG00000232912, LOC102724446, ELOBP1,
ENSG00000274985, ACAA1, HSP90B2P, LOC124900339, AC135050.3, KDM7A, NIN, RFX5, RARA, PIGG, TTLL6, KRT8P15, HDGFL2, WDR7-OT1, ENSG00000186743, WNT5B, CAMSAP3, AC013731.1, AIDAP2, PTK2, CIDEB, CRLF1, MOB1A, ENSG00000240790, KTN1,
INPP4A, VWA8-AS1, UBAP1L, EFHC2, AL139142.1, NKIRAS1, ENSG00000260658, RNA5SP84, SF3A3, RAB11A, ENSG00000249786, TZMP1, PRICKLE3, Z97653.1, ZNF213, ITGB2-AS1, SDCBP2-AS1, LOC107987282, AC005920.4, CIBAR1-DT, ENSG00000232807, COL27A1, SCMH1-DT, CFAP43, AC099676.1,
NUP93, FAM219B, ABTB1, FAM107B, PPP1R3C, ENPP6, TRAPPC13, MCM8-AS1, TLN2, TRNAU1AP, RNU4-78P, IMP3P2, ENSG00000215546, AL136295.2, SAMD4B, COL4A1, SLC38A10, RNF14P3, PPARG, WNT7A, LOC105372441, MIR494, ACSM5, DNAAF1, SH3TC2-DT,
MAN1C1, KHDC4, RN7SL838P, YKT6, SHISA5, TGIF1, FRY, TUBGCP6, PEG3, RN7SL340P, ENSG00000269025, ITPRIPL1, COX6B1, PRNP, EFCAB11, ENSG00000172186, PABIR1, GALNT13, UBE2D3, H1-0, ENSG00000224476, ENSG00000226510, ZNF750, RHBDL2, FGF17,
ENSG00000267416, ANKMY1, PHACTR4, ENSG00000282852, VWA3A, EIF2AK4, HDAC4, SPOUT1, PITPNM2-AS1, NISCH, POU3F3, KCNJ4, HMGB3P4, NHLH1, ENSG00000220745, ADAMTS9, SDC3, SPATA22, AC020928.2, NT5C3AP1, UPB1, OBI1-AS1, LYN, CHRNA7, PLEKHG5,
MRPL2, CYP4F8, TASOR, ABCA2, MIR9500, BRD4, ENSG00000283084, CA4, ANAPC7, ENSG00000217314, ADORA1, AC100793.2, ENSG00000258010, TBC1D16, SPDYA, TMEM62, ZNF878, DTWD1P1, LOC100288590, ENSG00000269646, FAM111B, CAMK2A, MATN4, NXF1, ENSG00000216723,
ATL2, F2R, YPEL1, ENSG00000230121, CLDN10, GTF3C2, ENSG00000173366, GRB2, AP001360.1, COX11, PIP5KL1, MIR6760, SUCLA2-AS1, SAXO6, ZGLP1, PELATON, TADA2A, KNOP1, RPS6KL1, DDX3Y, ENSG00000223398, H2BC15, SLC25A51, BCL11B, COL6A3,
HSD17B14, ENSG00000270228, SHANK2, AFF4, AC004494.1, AP2S1, MAP7, SLC17A9, MYH9, FBXO3, NDUFAF4, SF3B2, GLS2, LINC01300, ENSG00000279431, ALG5, GSTM1, PGRMC2, ENSG00000226261, LINC02729, LINC-PINT, RASGEF1A, CSMD2, ENSG00000224854, ENSG00000233133,
VPS33A, FSIP2, CAPZB, TIE1, CRYBG2, MAP3K12, AL139123.1, AP002478.2, ENSG00000232230, LINC02280, ADAMTS17, ENSG00000254966, TMEM167B, AC073263.1, LARGE1, DRD5, CFAP68, PLAAT1, DDX10P2, UBOX5, ENSG00000271196, AC090286.1, ZDHHC23, ACVR2B, SELENOS,
ENSG00000229498, ENSG00000283198, ENSG00000278797, ARL4C, ENSG00000217643, AP006219.1, AC027796.1, AC023794.6, IGSF11, AC012513.1, EXOC3, RBMS3, MIMS1, SKIC3, LRP1, AC013394.1, ENSG00000277511, ENSG00000278334, MDH2, AC010551.3, EVPL, ENSG00000258790, NLK, LOC100129422, TMEM94,
RNU7-43P, KRT18P43, RTN4, SV2B, ACTB, CCDC57, DNAH8, ENSG00000227205, LINC01902, AC008735.4, TMEM87B, IL2RB, SLC35H1, CIBAR2, ENSG00000248916, TTTY14, COQ4, AC134043.2, CEBPE, MIR5691, FOXI1, PRDM5, ATR, DPH7, RNF103-CHMP3,
PPP1R15B, CCNYL2, ENSG00000271370, GAB1, FITM1, HES6, CSTF2, PSMA7, NDUFB9, AL365436.2, RPS15P6, MBOAT2, PROX1-AS1, LOC124901355, BPIFA3, ATP6V0A1, AC097724.1, TRAM2-AS1, ENSG00000186301, POU2F2, KLHL32, EFCAB10-AS1, BID, ENSG00000226747, POGLUT3,
LOC105374971, SPC25, STK11IP, ENSG00000258968, VPS26C, TSPOAP1, AC016168.1, DEGS2, PHACTR3-AS1, NLE1, UBE2U, LHX2, ANOS1, ENSG00000130703, ENSG00000249319, CIC, SSX2IP, AC126177.3, FEZF1, ENSG00000259157, AL590133.1, MIR4420, SNHG12, AL355490.2, ENSG00000203435,
ENSG00000254332, GAREM1, DNAJC2, EPM2A-DT, ENSG00000282278, MT1JP, EGLN1, ENSG00000214825, LOC389602, PAX8, ENSG00000103200, ENSG00000197912, CLDN14, MCM7, ENSG00000270435, NDUFAB1, ANKFN1, NCCRP1, SERTAD1, FBXW2, ENSG00000264116, ZNF514, UBP1, MRPS5, DNAJA2,
TANC1, ENSG00000227352, ENSG00000214132, ADCY2, PKD2, NTAN1, PATJ, FANCI, WASHC5, MYO1E, PFKFB3, ENSG00000267144, RNF183, TK2, IGSF10, ENSG00000256969, LINC01298, DSG2, TMEM169, LINC02153, NIBAN2, AC010319.5, LINC02734, ENSG00000233908, SERPINH1,
BDNF, ELN-AS1, SLAMF8, EPB42, AC007193.1, ACTR8, SMIM23, TIMELESS, AL137246.2, HSPA13, ZNF75D, RPL23AP75, MTHFD2P7, LOC124904544, HDAC1, LINC01104, C2orf69P1, AC092813.2, CEP162, C1RL, ENSG00000259099, SPATA16, ZDHHC11B, ENSG00000249773, CCNO-DT,
RAB2A, BRD9, LRRC37A6P, ALDH4A1, DNTTIP1, PLEKHA6, TNFRSF11B, GTF2A1, NDUFAB1P1, AC242988.1, IMPG1, KLF3, MFN1, MRAP, PLA2G6, PRDM10, EPHA1, LYPLA1, ASZ1, INSIG2, ENSG00000213368, C1GALT1P3, NT5DC2, NCAPD2, ENSG00000267767,
ENSG00000213409, ENSG00000253100, MIR378B, MBOAT1, AC138028.4, DERL2, TSPAN33, AC005740.4, CPEB4, AC108472.1, LOC102724178, EPM2A, AC004830.2, YIPF3, ENSG00000224829, ENSG00000230227, CXXC4, ENSG00000256804, POLR2M, AP001893.3, RNA5SP434, GOSR1, DEPDC4, C1QTNF2, IGF2BP2,
TMEM121, RNA5SP423, ZNF426-DT, SNX32, CAT, ENSG00000258870, TMEM237, PCK1, ENSG00000226933, RNFT1, PRELID3B, AC104664.1, GALNT4, ENSG00000253618, ENSG00000258615, ENSG00000228986, AGAP3, GLT8D2, ENSG00000229106, WDFY4, ENSG00000227799, ENSG00000226553, TRIM8, CPNE4, ENSG00000274647,
ENSG00000279884, ZNF350-AS1, RIMS4, MAN1A2, FXR2, KLK6, ENSG00000234076, DNAAF4-CCPG1, GLIS3, ENSG00000224307, ENSG00000248895, ZNF726, ENSG00000224916, ROPN1L, BFSP2, KRT41P, ENSG00000218890, ZNF816-ZNF321P, SYNPO2L-AS1, NSD2, KRABD1, LOX, ARRB1, PIK3AP1, LDLRAD4,
NME1, TRIP6, JPH1, CYTH4, CD3G, VEGFB, RBM3, LSM3, AC018445.1, SLC44A3-AS1, SAPCD2P2, RAB22A, SHC4, LOC124900457, MRTFB, AL157871.2, MIR7-2, TRAPPC9, FXYD1, SUSD5, TMEM182, ENSG00000260795, ENSG00000178636, SLC52A3, IDH1-AS1,
NDST3, LYPD3, CD151, ATG4C, IDI2-AS1, SMOC1, CPSF1, ENSG00000254273, UTS2B, ENSG00000261054, ENSG00000242507, CD99L2, ENSG00000254151, CEP295NL, CISD3, ENSG00000162685, C22orf46P, TMEM79, FAM216A, HOXA-AS3, SLC38A11, ZSWIM8, MEAF6, ENSG00000267188, LINC02723,
DPH6, KDM6A, APC2, SRSF2, MICAL3, AC008992.1, KRTAP5-AS1, AC112721.2, SLC2A11, RPS2P40, ZNF98, ZFP90, ENSG00000225931, MIR4522, LACTB, HNRNPA3P16, MRPL38, TRBJ2-6, ENSG00000213642, SLC4A8, SNORD49A, APBA2, ENSG00000254727, CEP76, AC109464.1,
CRIM1, TNNT2, ZDBF2, G2E3, TBR1, ENSG00000245552, ENSG00000232022, KCNE5, ENSG00000265818, CAMK2N1, C1QB, ENSG00000274832, FAM89B, STX8, SLIT3, INSRR, MEIS1-AS2, PDE2A, ZBED5, ENSG00000253919, RNF227, PAH, DENND1A, ECH1, LRRC9,
CFAP57, TNFRSF10A, ZFP69B, REC114, ENSG00000283602, ZNF547, KRT18P60, PRSS53, FABP6, ENSG00000258759, YIPF6, SVIL-AS1, AC243571.2, INSR, STEAP2, SLC6A20, LINC02609, ENSG00000243974, LINC02482, SLC16A1, TMEM248P1, ENSG00000280367, ADCY7, IGHMBP2, SNORD55,
LOC392145, B3GALT5, LRIG2-DT, KBTBD8, G6PD, ANKRD34A, RNU12, ZNF384, ENSG00000258881, AARS2, ENSG00000255921, ENSG00000273750, ANKRD7, OLFM1, FHL1, NPL, RNH1, GDI1, FGF2, IL1RN, ENSG00000227738, PRKCA, PPP2R2C, ZSCAN9, ASB13,
NXT2, BICRA, RPL22L1, EMC7, CDC42EP3, FAM3B, AC099508.1, RNF121, ALG9, PCGF1, ENSG00000275609, SMIM14-DT, GPR101, PRAG1, ENSG00000230294, C16orf95, ENSG00000268510, ENSG00000259059, LOC124903916, MIR9-1HG, SKOR1-AS1, HAGH, COMT, HOTAIR, SFSWAP
